regulation of proteasomal ubiquitin-dependent protein catabolic process
Aspergillus nidulans FGSC A4, Gene Ontology annotations

Any process that modulates the frequency, rate or extent of the breakdown of a protein or peptide by hydrolysis of its peptide bonds, initiated by the covalent attachment of ubiquitin, and mediated by the proteasome.

Identifier: GO:0032434
Parent terms: is a regulation of proteasomal protein catabolic process; is a regulation of ubiquitin-dependent protein catabolic process
Regulates: regulates proteasome-mediated ubiquitin-dependent protein catabolic process
Child terms with annotated genes: negative regulation of proteasomal ubiquitin-dependent protein catabolic process (1); positive regulation of proteasomal ubiquitin-dependent protein catabolic process (5); regulation of SCF-dependent proteasomal ubiquitin-dependent protein catabolic process (1); regulation of anaphase-promoting complex-dependent catabolic process (3)
Aspect: biological process
Evidence codes: IBA biological aspect of ancestor

Genes annotated directly (1):
- ANIA_06915 (bifunctional C97 family peptidase/thioredoxin family protein): involved in, IBA

Further genes annotated to more specific terms (6):
ANIA_01982 ANIA_00814 ANIA_10138 hulA ANIA_02965 ANIA_07554
